Organism: Macaca mulatta
Source: Gene Ontology annotations
Aspect: molecular function
Evidence codes: IBA biological aspect of ancestor; IEA electronic annotation

Genes annotated directly (2):
- AMELX (amelogenin X-linked): enables, IEA
- BGLAP (bone gamma-carboxyglutamate protein): enables, IBA

GO term: hydroxyapatite binding
Binding to hydroxyapatite, the calcium phosphate mineral of formula Ca10(PO4)6(OH)2 found both in rocks of nonorganic origin and as a component of bone and dentin.
Identifier: GO:0046848
Synonyms: hydroxylapatite binding
Parent terms: is a small molecule binding
